# histone H3K9 methyltransferase activity

Organism: Homo sapiens
Source: Harmonizome dataset GO Molecular Function Annotations 2025
Set type: molecular function
Association: gene-molecular function associations from curated gene annotations
Measurement: association by literature curation

Genes (10):
- ASH1L (ASH1 like histone lysine methyltransferase)
- EHMT1 (euchromatic histone lysine methyltransferase 1)
- EHMT2 (euchromatic histone lysine methyltransferase 2)
- MECOM (MDS1 and EVI1 complex locus)
- PRDM16 (PR/SET domain 16)
- SETD5 (SET domain containing 5)
- SETDB1 (SET domain bifurcated histone lysine methyltransferase 1)
- SETDB2 (SET domain bifurcated histone lysine methyltransferase 2)
- SUV39H1 (SUV39H1 histone lysine methyltransferase)
- SUV39H2 (SUV39H2 histone lysine methyltransferase)

Link: http://amigo.geneontology.org/amigo/term/GO:0046974
